# myeloma

Organism: Homo sapiens
Source: Harmonizome dataset GWASdb SNP-Disease Associations
Set type: disease
Association: gene-disease associations by manual GWAS curation
Measurement: genetic association by data aggregation from genome-wide association and other genetic association studies

A bone marrow cancer that affects plasma cells in which abnormal plasma cells multiply uncontrollably in the bone marrow and occasionally in other parts of the body. (Human Disease Ontology, DOID_0070004)

Genes (41):
JAK2, CBX7, DNAH11, CDCA7L, MYNN, CCND1, PSORS1C1, ULK4, LRRC34, DTNB, TNFRSF13B, LRRIQ4, LRRC31, PSORS1C2, PPT2, POU5F1, DIO1, MED24, CDH12, LCOR, POLQ, ANKRD11, CDH13, CCHCR1, MXI1,
APOBEC3H, PHF2P1, SLC44A4, ILF2, TCF19, ARMC9, AKAP7, TNKS, TSBP1, HERC2, GPSM3, BAG6, MECOM, ABHD16A, NOTCH4, C6orf47

Link: http://jjwanglab.org/gwasdb/gwasdb2/gwasdb2/go_trait/DOID:0070004
